Organism: Homo sapiens
Source: Harmonizome dataset GO Biological Process Annotations
Set type: biological process
Association: gene-biological process associations from curated gene annotations
Measurement: association by literature curation

Genes (9):
- STING1 (stimulator of interferon response cGAMP interactor 1)
- IFNB1 (interferon beta 1)
- MUL1 (mitochondrial E3 ubiquitin protein ligase 1)
- CGAS (cyclic GMP-AMP synthase)
- MAVS (mitochondrial antiviral signaling protein)
- IRF3 (interferon regulatory factor 3)
- RALB (RAS like proto-oncogene B)
- IFIT1 (interferon induced protein with tetratricopeptide repeats 1)
- TLR3 (toll like receptor 3)

Gene list: cellular response to dsrna
Any process that results in a change in state or activity of a cell (in terms of movement, secretion, enzyme production, gene expression, etc.) as a result of a double-stranded RNA stimulus. (Gene Ontology, GO_0071359)
Link: http://amigo.geneontology.org/amigo/term/GO:0071359
